negative regulation of potassium ion transport (GO:0043267)
Mus musculus, miEAA, GO Annotations indirect mature

microRNAs (39):
- mmu-miR-297c-5p
- mmu-miR-7068-3p
- mmu-miR-3089-5p
- mmu-miR-297a-5p
- mmu-miR-1195
- mmu-miR-466f-3p
- mmu-miR-764-3p
- mmu-miR-24-3p
- mmu-miR-298-5p
- mmu-miR-759
- mmu-miR-15a-5p
- mmu-miR-669c-3p
- mmu-miR-7023-3p
- mmu-miR-539-5p
- mmu-miR-329-3p
- mmu-miR-136-5p
- mmu-miR-297b-5p
- mmu-miR-124-3p
- mmu-miR-7018-3p
- mmu-miR-181a-5p
- mmu-miR-450b-5p
- mmu-miR-5135
- mmu-miR-3082-5p
- mmu-miR-129-5p
- mmu-miR-9-5p
- mmu-miR-3108-5p
- mmu-miR-139-5p
- mmu-miR-1894-3p
- mmu-miR-1843b-5p
- mmu-miR-382-5p
- mmu-miR-804
- mmu-miR-466i-3p
- mmu-miR-694
- mmu-miR-324-3p
- mmu-miR-665-3p
- mmu-miR-466q
- mmu-miR-362-3p
- mmu-miR-467f
- mmu-miR-26a-5p
